# AKAP8 (A-kinase anchoring protein 8)

Organism: Homo sapiens
Source: ChEA3, ARCHS4 co-expression library
Content: the 300 genes whose expression follows the factor's most closely across public RNA-seq samples

Co-expressed genes (300):
STAT2, TOGARAM1, TPTE2P5, ASB8, SFPQ, CSRNP1, PUS1, NOM1, KRTAP9-10P, USP42, HMGB1P23, DOT1L, SETD1A, SF1, RNF125, PRAMEF19, ILF3, KDM2A, PLEKHM1P1, TMC8, PRAMEF18, HNRNPU, SFSWAP, USP36, FNBP1,
CLASRP, DUXA, NOP14, YTHDF1, ATF6, HNRNPCL3, FUS, SRRT, PABPC1, TPRX1, ZSCAN5B, CCDC88C, FNBP4, SAFB2, ATAD3B, SLC25A15, JUND, CCDC88B, PRAMEF15, DYNLL1P6, CDK11B, PRAMEF4, NRROS, GIGYF1, ZC3H12D,
RPA2P2, MEF2D, PPP4R3A, DAZAP1, ARHGAP4, PPIG, FOXR1, INPP5D, ZNF394, TRABD, SNAPC4, ARHGEF1, FAM193B, AKAP17A, NFATC2IP, PRAMEF9, ARID1A, PRAMEF6, TLE3, SLTM, PRAMEF25, ZC3H18, TNFAIP3, CWC25, DDX21,
PRAMEF22, PRRC2C, ZNF735, KHDC1P1, DOCK2, SAFB, ZNF439, RPL28, ABCF1, CHD1, FMNL1, CDC42P6, PRAMEF5, TPRX2, PRKD2, PER1, SRSF4, STK10, CRTC2, SREK1, SUPT6H, GPATCH4, ANKRD11, DDX39A, KDM2B,
MRPL4, UBTF, SPN, WHAMM, NFKB2, PRAMEF11, CHERP, LSG1, SRSF2, KRI1, HNRNPM, EIF1, SUPT5H, DHX37, HNRNPCL2, MYO1G, MLLT6, SRSF5, ASB18, RPL24P8, ATG2A, IER5, P2RY11, MICAL1, CSNK1D,
SURF6, RELB, CCDC57, NFKBIB, USP7, NXF1, SETD1B, BTAF1, RBBP6, HNRNPD, IKZF1, AP5B1, PRKX, HMGN2P28, CORO7, ACIN1, TEPSIN, ARHGAP27, PARVG, SERBP1P6, DOCK8, SLC7A6, DDX55, ZNF276, BRD9,
NPTN, BRD1, ACAP1, ETF1, JUNB, NOL9, ARHGAP45, RBM25, KDM6B, CBX4, MAP2K7, CIITA, SMCR8, TMC6, RRP1, CACTIN, ICOSLG, KMT2B, PRDM2, CREBBP, TRIM60, CYTH1, ZNF101, ATP9A, ITK,
KHDC1L, NFKBIZ, ARRDC2, GGA3, RBM33, ANKRD13D, RELT, CD5, TMEM259, SRRM2, HNRNPAB, MALT1, TYK2, FBRS, AKNA, BRPF1, CGAS, ARID5A, P2RY8, BTG1, NOLC1, H2AC20, NACA2, CYLD, PSD4,
MYO9B, RASAL3, TRMT1, FBRSL1, HNRNPCL4, TCOF1, NCKAP1, ATXN2L, MED26, FUT4, SP140L, DNAJC2, CHAF1A, FOSB, MNT, MAP3K14, NUCLEOLINP1, RAB35, SPEN, BAZ1A, GATAD2A, PIK3CD, MYBBP1A, TONSL, SCARB2,
NOP58, SLX4, PPP1R15A, ZIM3, RNF166, ZSCAN4, NUP210, EIF3A, SP140, PRAMEF20, D2HGDH, SRCAP, EP300, LEUTX, TRIM38, ZNF746, SGTB, NR4A2, LY6G5B, NLRC3, MCL1, DPRX, INTS6L, ZNF296, CDK12,
HNRNPKP4, INO80, GRK2, KLF6, ARHGAP30, DENND4B, PIM3, BRD2, PRAMEF27, NUP62, KMT2D, DDX54, INTS11, REXO1, PDE7A, ELL, TRABD2A, EWSR1, PPP1R15B, TFIP11, CLK2, SSR1P1, PPP6R1, GFI1, ALYREF,
PGRMC1, LRRFIP1, CCNK, PCSK7, REL, GABARAPL2, DKK3, CARD8, BCL2L2, LCP2, C1DP4, GAK, USP24, CTDP1, BEX3, XRCC3, MTURN, GNL3L, LUC7L, SCAF4, KLHDC4, DENND1C, PHRF1, RRP12, PPRC1
